# glycogen storage disease XIII

Organism: Saccharomyces cerevisiae S288C
Source: Alliance of Genome Resources disease annotations
Evidence codes: IEA electronic annotation

A glycogen storage disease that has material basis in homozygous or compound heterozygous mutation in the ENO3 gene, which encodes beta-enolase, on chromosome 17p13.

Associated genes (5):
- ENO1 (phosphopyruvate hydratase ENO1): implicated via orthology, IEA based on ENO3 (Hsa)
- ENO2 (phosphopyruvate hydratase ENO2): implicated via orthology, IEA based on ENO3 (Hsa)
- ERR1 (phosphopyruvate hydratase ERR1): implicated via orthology, IEA based on ENO3 (Hsa)
- ERR2 (phosphopyruvate hydratase ERR2): implicated via orthology, IEA based on ENO3 (Hsa)
- ERR3 (phosphopyruvate hydratase ERR3): implicated via orthology, IEA based on ENO3 (Hsa)

Identifier: DOID:0061288
Synonyms: ENO3-RELATED CONDITION; Enolase 3 Deficiency; Enolase-Beta Deficiency; GLYCOGEN STORAGE DISEASE DUE TO MUSCLE BETA-ENOLASE DEFICIENCY; GSD13; GSD XIII
Parent terms: is a autosomal recessive disease; is a glycogen storage disease
